Organism: Homo sapiens
Source: miEAA, miRPathDB GO Cellular component mature

microRNAs (1):
hsa-miR-4743-5p

microRNA set: methylosome
